# Copula pyramidis, granular layer

Organism: Mus musculus
Source: Enrichr library Allen Brain Atlas
Set type: genes expressed above or below the brain average in a brain structure
Resource: http://www.brain-map.org/

Up-regulated or higher (301):
Fitm1, Pycr1, Cfh, Slc26a1, Scaf11, Mat1a, Serpinb9, Ctsz, C1ORF21, Cdh5, Optc, C2ORF82, Ascc3, Metrn, Cdkn1b, Ap1m2, Ptprc, Git2, Hsd11b1, Tcn2, Col18a1, Arhgap31, Als2, LOC100507656, Scnm1,
P2ry6, Spata22, Dnm3, Klk4, Msx1, Cldn1, Dap, Alox5ap, Timp4, Cldn14, Tmem225, Glipr1l2, Prdm14, Dusp5, Batf2, Ntn3, Stap2, En2, Pcolce, Pbk, Stk17b, Pitpnm1, Cenpp, Pcgf5, Slc1a6,
Exoc3l2, Appl2, Fnbp1, Taf4b, Acaa2, Tjp2, Adam32, KIAA2026, Zbtb44, Chn2, Snrnp200, E2f5, Il1rl2, Taf1c, Fbxo24, Iglon5, Rnf112, Grin2c, Piwil4, Prdm16, Cnksr3, Btg1, Kl, Cadm3, Abcc4,
Cbln1, Zfp36l1, Ccna1, B9d1, Chd7, Impdh1, Dgkd, Clec14a, Kcnn3, Krt26, Krt40, Or51b6, Pex10, Phactr4, Pde5a, Zic1, Syvn1, Galnt13, Rfx4, Cdc42ep4, Pi16, Fmod, Dido1, Pkp3, Pfas,
Grid2, R3hdml, Sox14, Slc4a4, LOC390937, Rgl3, Acacb, Hipk2, Smarcd2, Enam, C11ORF70, Plxdc1, Dpf3, Lhx1, C3ORF58, St3gal2, Atf1, Casq2, Pcgf2, Syde1, Arap1, Cep76, Hcn4, Itgal, Syne1,
Mmp25, Nobox, Wnt3, Pbx1, Prop1, Kcnk1, Coro2b, Icam1, CLCA4, Slc24a5, Stk36, Acr, Htr5a, Phc2, Golt1a, Hepacam, Ffar2, Dao, Adam2, Tmem234, A2m, Spem1, Itch, Ggcx, Specc1,
Fzd4, Brms1, Rilp, Il16, Cep295nl, Gen1, Mybpc3, Adgre5, St8sia2, Sumo3, Zfp518a, H4c16, Pcdhga9, Or4c3, Trpc3, Ptch1, Cbll1, Itga2, Ghrh, Gdf10, Arsi, Krt18, Ubn2, Hyls1, Cntn6,
Etv4, Fam107b, Lypd5, Cherp, Vim, Ptges3l, Wfdc2, Nrm, C4ORF51, Astn2, Hbp1, Ablim1, Elmod3, Rusc1, Max, Itgb2, Casr, Nfe2l3, C10ORF128, Zcchc4, Hbegf, Dll4, Ms4a1, Taf9b, Slc22a4,
Ankrd22, Mto1, Wdr72, Cblif, Slc20a2, Bnc1, Hepacam2, Fcgrt, Cd300a, Atp2b3, Lrrc52, Odf2, Ankrd60, Gprc5c, Krt5, Krt39, Smc3, Cct6b, Folr1, Zan, Atp2a3, Hoxc9, Trat1, Asph, B3galnt2,
Foxd4, Zfp12, Exph5, C17ORF97, Phf8, Cry1, Kcnt1, Tifa, Il17d, Zic2, Cdc25a, Pon3, Prex2, Grm4, Cdh15, Vav3, Rdh11, Ildr1, Mlph, Mmp24, Cd248, Unk, Mpzl1, Lrrc18, Itpripl2,
Slc24a1, Slc16a9, Ceacam1, LOC101929469, Pcp2, Tmem145, Paqr6, Psd2, Nfe2, Iqcf5, Arhgap5, Treml1, Tas2r146-ps1, S100g, Fam107a, Zfp687, Cdh3, Upk3b, Pck1, Selenom, Wdr86, Hey2, Tube1, Rprd1b, Acot2,
Spast, Lgi4, Fam117a, Slc9a3, Mtus1, Abcb10, Snrk, Ptprm, Qtrt2, C14ORF39, Dusp10, Ace, Ly6d, Neurod1, Mapkbp1, Atn1, Erc1, Gabpb2, Morc4, Dnajc12, Gng13, Serpinh1, Phldb2, Rbl2, Gpat3,
Heatr5b

Down-regulated or lower (300):
Srsf3, Cops6, Fbxo45, Cbln2, Mapk9, Dhx30, Map6d1, Ddx39a, Prr12, Ralyl, Wrnip1, Wnt8a, Use1, Bex1, Ppfia3, Arhgef1, Tcea2, Syt13, Ipo4, Chd5, N4bp2l2, Kdm4b, Dct, Cacna2d1, Fto,
Bex3, Dbnl, Slc25a12, Cog2, Eml2, Armc5, Pafah1b2, Tubg2, Hap1, Adcyap1r1, Psd, Kifc2, Rtn3, Rpl27a, Stmn1, Prmt2, Htr1a, Tmem179, Hyal1, Eipr1, Sh3glb2, Rab24, Fam50a, Isca1, Arpc1a,
Uqcrc1, Ankrd10, Prelid1, Pcsk1n, Eid3, Esd, Ftsj3, Hpcal4, Hk1, Rbm6, Thoc3, Hdac3, Camk2d, Gramd1a, Slc35a1, Ripply3, Fkbp3, Creld1, Nop56, Coq7, Atp6v1b2, Cstf2, Grid1, Dctn3, Zwint,
Ptp4a3, Sfxn2, Uchl1, Rpl30, Bccip, Fgf3, Myh11, Mdh2, Tbc1d13, Atp11b, Brd8, Stx1a, Cntnap2, TUBA3E, Pfkl, Nsfl1c, Ptprn, Tubgcp3, Nat8l, Pprc1, Aarsd1, Col6a2, Atp13a2, Mapt, Hdac11,
KIAA1467, Bscl2, Gps1, Noc3l, Cer1, Apc2, Trp53bp1, Marcksl1, Tceal6, Commd10, Aspdh, Ids, Erbb4, Etnk1, Sdf4, Usp22, Trappc6b, Mapk8ip3, Marchf6, Rasgrf2, Rab2a, Nin, Vgf, Hsd17b10, Rps23,
Akt1, Flot2, Rpap3, Dync1li1, Rps21, Atp6v1e1, Cct5, Zfp365, Pam, Spcs2, Rpl5, Cpne5, Csnk1e, Stard3nl, Dpf1, Rad54l, Zfp410, Rpl23, Cit, Snurf, Ankrd46, Cmas, Atp6v1a, Nipal3, Trerf1,
Dusp26, Cd1d1, Hirip3, Amph, Yipf5, Atg13, Ndn, Espl1, Sgsm1, Scn3b, Exosc2, Ube2o, Dhx9, Zfyve16, Zmym3, Prkar1b, Agpat4, Flii, Wdr5, Ccdc28a, Ttc3, Ipo9, Syn1, Dynlrb1, Slc25a11,
Usp11, Ube2k, Pdlim7, C5ORF30, Psmd3, Trpc4ap, Stard4, Dbn1, Ogfod1, Snapc1, B3galnt1, Mtmr6, Hectd2, Txndc12, Epm2aip1, Frat1, Pnma8b, Ccdc124, Adcy2, Olfm2, Armcx2, ZNF358, Comt, Tcf25, Sox12,
Asphd2, Mycbp2, Cpne6, Zfp280d, Stk32c, Erp44, Fbxo3, Slc6a7, Prickle2, Sgsm2, Spock2, Nedd8, Zdbf2, Exosc5, Lrrc7, Akap11, Atp8b2, Sez6l2, Galnt14, Fbxw11, Keap1, Pi4ka, Mrps26, Myl6, Rab6a,
Mospd3, Fstl5, Kcnt2, Wdr6, Ap2m1, Eif3i, Enox1, Col25a1, Shoc2, Cdh10, Atp6ap1, Mis12, Dohh, Rab27b, Disp2, Dnajc21, Sult4a1, Cdc7, Nsf, Rpl8, Swi5, Tro, Cacnb3, Stx12, Csmd3,
Lrrc45, Pld3, Dync1h1, Tubb2a, Pak3, Polb, St8sia3, Pcdh11x, Col16a1, Naca, Abhd14b, Atl1, Ttc14, Eef1b2, Cyb5b, Tsc22d1, Rbsn, Cox7a2l, Ppp1r14c, Sumo1, Ap2a2, Rpl6, Rpl37a, Pcdh1, Ylpm1,
Spryd3, Anapc4, Srsf11, Wdr74, Ppp1r9a, Cox7a2, Rps11, Dvl1, Prkar2b, Evl, Rab3c, Pla2g6, Ndufb9, Cdh13, Enah, Megf8, Psmb4, Lta4h, Dynll1, Smap2, Wdr47, Ly6h, Hbs1l, Hnrnpd, Med6
